Compound: SJ000082806
Species: Homo sapiens
Database: DGIdb

Targets (6):
- RAD54L (RAD54 like): DTC
- POLB (DNA polymerase beta): DTC
- FEN1 (flap structure-specific endonuclease 1): DTC
- IDH1 (isocitrate dehydrogenase (NADP(+)) 1): DTC
- POLI (DNA polymerase iota): DTC
- WRN (WRN RecQ like helicase): DTC
